microRNA set: regulation of fatty acid metabolic process (GO:0019217)
Species: Homo sapiens
Database: miEAA, GO Annotations indirect mature

microRNAs (136):
hsa-miR-103a-3p, hsa-miR-106a-5p, hsa-miR-106b-5p, hsa-miR-107, hsa-miR-10a-5p, hsa-miR-10b-5p, hsa-miR-1229-3p, hsa-miR-1233-5p, hsa-miR-1238-3p, hsa-miR-124-3p, hsa-miR-1249-5p, hsa-miR-1261, hsa-miR-1285-5p, hsa-miR-129-5p, hsa-miR-1304-3p, hsa-miR-1305, hsa-miR-130a-3p, hsa-miR-130b-3p, hsa-miR-130b-5p, hsa-miR-141-3p, hsa-miR-17-5p, hsa-miR-1910-3p, hsa-miR-1911-3p, hsa-miR-192-5p, hsa-miR-194-5p,
hsa-miR-196b-5p, hsa-miR-199a-5p, hsa-miR-19a-3p, hsa-miR-19b-3p, hsa-miR-203a-3p, hsa-miR-208a-5p, hsa-miR-208b-5p, hsa-miR-20a-5p, hsa-miR-20b-5p, hsa-miR-21-5p, hsa-miR-2114-3p, hsa-miR-219b-3p, hsa-miR-22-3p, hsa-miR-23b-3p, hsa-miR-2467-3p, hsa-miR-26b-5p, hsa-miR-27a-5p, hsa-miR-302f, hsa-miR-30c-1-3p, hsa-miR-30c-2-3p, hsa-miR-3116, hsa-miR-3140-3p, hsa-miR-3201, hsa-miR-3202, hsa-miR-335-3p,
hsa-miR-335-5p, hsa-miR-338-5p, hsa-miR-33a-5p, hsa-miR-34a-5p, hsa-miR-34b-5p, hsa-miR-34c-5p, hsa-miR-3609, hsa-miR-3671, hsa-miR-3689d, hsa-miR-3714, hsa-miR-3910, hsa-miR-3973, hsa-miR-4277, hsa-miR-4426, hsa-miR-4463, hsa-miR-4468, hsa-miR-4514, hsa-miR-4517, hsa-miR-4533, hsa-miR-4645-5p, hsa-miR-4647, hsa-miR-4651, hsa-miR-4662b, hsa-miR-4673, hsa-miR-4691-5p,
hsa-miR-4692, hsa-miR-4699-5p, hsa-miR-4722-5p, hsa-miR-4753-3p, hsa-miR-4755-3p, hsa-miR-4768-3p, hsa-miR-4779, hsa-miR-4791, hsa-miR-4796-3p, hsa-miR-497-5p, hsa-miR-5004-3p, hsa-miR-5006-5p, hsa-miR-506-3p, hsa-miR-5193, hsa-miR-519c-3p, hsa-miR-519d-3p, hsa-miR-520g-3p, hsa-miR-520h, hsa-miR-526b-3p, hsa-miR-548ah-5p, hsa-miR-548d-5p, hsa-miR-556-5p, hsa-miR-5692a, hsa-miR-584-3p, hsa-miR-605-3p,
hsa-miR-607, hsa-miR-608, hsa-miR-6089, hsa-miR-615-3p, hsa-miR-6165, hsa-miR-627-3p, hsa-miR-6511a-5p, hsa-miR-660-3p, hsa-miR-670-3p, hsa-miR-6731-5p, hsa-miR-6748-3p, hsa-miR-6749-3p, hsa-miR-6753-5p, hsa-miR-6756-5p, hsa-miR-6757-5p, hsa-miR-6766-5p, hsa-miR-6778-5p, hsa-miR-6788-5p, hsa-miR-6792-3p, hsa-miR-6797-5p, hsa-miR-6807-5p, hsa-miR-6808-5p, hsa-miR-6823-3p, hsa-miR-6851-5p, hsa-miR-6878-5p,
hsa-miR-6893-5p, hsa-miR-7-5p, hsa-miR-766-5p, hsa-miR-8085, hsa-miR-873-5p, hsa-miR-877-3p, hsa-miR-9-3p, hsa-miR-9-5p, hsa-miR-92a-3p, hsa-miR-93-5p, hsa-miR-940
